Organism: Danio rerio
Source: Alliance of Genome Resources curated wild-type expression
Aspect: zebrafish anatomy

Genes expressed here (6):
- lck (LCK proto-oncogene, Src family tyrosine kinase): (Larval:Day 5, RNA in situ) PMID:23449473
- lcp1 (lymphocyte cytosolic protein 1 (L-plastin)): (Larval:Protruding-mouth, immunohistochemistry) PMID:17875807
- ndrg1b (N-myc downstream regulated 1b): (Larval:Day 4, RNA in situ) PMID:27827822
- ndrg3a (ndrg family member 3a): (Larval:Day 4, RNA in situ) PMID:27827822
- ndrg3b (ndrg family member 3b): (Larval:Day 4, RNA in situ) PMID:27827822
- rag1 (recombination activating 1): (Larval:Day 5, RNA in situ) PMID:39334830; (Larval:Day 4, RNA in situ) PMID:27827822; 1 more

Structure: pro-T cell
A progenitor cell of the T cell lineage, with some lineage specific marker expression, but not yet fully committed to the T cell lineage.
Identifier: ZFA:0009350
Synonyms: pro-T lymphocyte
Parent terms: is a anatomical entity; is a lymphoid progenitor cell; part of thymus
